Organism: Homo sapiens
Source: Gene Ontology annotations
Aspect: biological process
Evidence codes: IDA direct assay; IEA electronic annotation; NAS non-traceable author statement

Genes annotated directly (7):
- FBLN1 (fibulin 1): involved in, IDA (occurs in fibroblast of lung) PMID:25834989
- FN1 (fibronectin 1): involved in, IDA (occurs in fibroblast of lung) PMID:25834989
- IL13 (interleukin 13): involved in, IEA
- IL37 (interleukin 37): involved in, NAS PMID:20935647
- KLF15 (KLF transcription factor 15): involved in, IEA
- LILRB1 (leukocyte immunoglobulin like receptor B1): involved in, IDA PMID:18094328
- SMAD3 (SMAD family member 3): involved in, NAS PMID:20935647

Complexes and other annotated entities (1):
- IL37-SMAD3 transcriptional repressor complex: involved in, NAS PMID:20935647

Further genes annotated to more specific terms (6):
CD24, FURIN, GATA6, LAPTM4B, TSKU, TYROBP

GO term: negative regulation of transforming growth factor beta production
Any process that stops, prevents, or reduces the frequency, rate, or extent of production of transforming growth factor-beta.
Identifier: GO:0071635
Synonyms: negative regulation of TGF-B production; negative regulation of TGF-beta production; negative regulation of TGFB production; negative regulation of TGFbeta production; negative regulation of transforming growth factor-beta production
Parent terms: is a negative regulation of cytokine production; is a regulation of transforming growth factor beta production
Regulates: negatively regulates transforming growth factor beta production
Child terms with annotated genes: negative regulation of transforming growth factor beta1 production (5); negative regulation of transforming growth factor beta2 production (1); negative regulation of transforming growth factor beta3 production (1)
